Organism: Homo sapiens
Source: Enrichr library DisGeNET
Set type: genes associated with a disease
Resource: https://www.disgenet.org

Genes (208):
ABCB4, ACAT1, ACE, ACO1, ACSL1, ACSL5, ADAM17, ADIPOQ, ADRB3, AHSG, AKT1, ANXA1, ANXA6, APOA1, APOE, ARID4B, ATN1, ATP5F1B, B3GAT1, BAAT, BCL2, BIRC2, CASP3, CCL2, CCR2,
CCR5, CD14, CD36, CD44, CD68, CDKN1A, CFH, CFLAR, CHIT1, CHPT1, CHUK, COL1A1, CPT1A, CPT2, CSF2, CXCL10, CXCL5, CXCL8, CXCR2, CXCR3, CYBB, CYP17A1, CYP1A2, CYP2B6, CYP2E1,
CYP3A4, CYP7B1, CYP8B1, DCN, DECR1, DNMT1, DNMT3B, EHMT1, ELAVL2, ELOVL6, F2, FAS, FBL, FBXW7, FDFT1, FGF21, FOXO1, GABPA, GCG, GCKR, GGTLC1, GIP, GLP1R, GPT, GPX1,
GSTA1, GSTM1, GSTP1, GSTT1, HAMP, HBA1, HFE, HIF1A, HMOX1, HNF4A, HSD11B1, IBTK, IFNG, IKBKG, IL13, IL13RA2, IL17A, IL1A, IL1B, IL1RN, IL3, IL33, IL4, IL6, INSR,
IRF6, IRF7, IRS2, JAK2, JCAD, KDR, KEAP1, KRT18, LAMA1, LAMP1, LDLR, LEP, LEPR, LGALS3, LIF, LOC102724197, LUM, LYZ, MALAT1, MAOA, MAT1A, MCL1, MIR122, MIR144, MIR197,
MIR21, MIR296, MLXIPL, MLYCD, MMP1, MPO, MT-CO1, MT-CO2, MT-ND6, MT1B, MTDH, MTHFR, MTTP, MUC1, MYD88, NFE2L2, NFKB1, NLRP3, NOX4, NR1H4, OLR1, PAPSS1, PEMT, PF4, PGLYRP2,
PIK3R1, PIN1, PNPLA3, PPARA, PPARD, PRF1, PTK2B, RAG2, RARRES2, RBP4, RNU1-1, ROCK1, S100A8, SAMM50, SART1, SCARB1, SERPINB2, SETD2, SIRT1, SIRT6, SLC11A2, SLC12A9, SLC17A5, SMAD7, SMN1,
SMN2, SOD2, SPP1, SREBF1, SREBF2, STC2, STK11, SULT1A1, SULT1C4, TCF7L2, TFR2, TFRC, TGFB1, TGM2, TIMP3, TLR2, TLR3, TLR4, TLR9, TM6SF2, TNC, TNF, TNFRSF10B, TNFRSF1B, TNFSF10,
TP53, UCP2, UGT1A9, UGT2A3, VEGFA, XBP1, XBP1P1, ZGLP1

Set: Nonalcoholic Steatohepatitis
